Organism: Bos taurus
Source: Gene Ontology annotations
Aspect: biological process
Evidence codes: IBA biological aspect of ancestor; IEA electronic annotation; ISS sequence or structural similarity

Genes annotated directly (4):
- CFTR (CF transmembrane conductance regulator): involved in, ISS
- KCNA5 (potassium voltage-gated channel subfamily A member 5): involved in, IEA
- KCTD7 (potassium channel tetramerization domain containing 7): involved in, IBA
- SLC26A3 (solute carrier family 26 member 3): involved in, IEA

GO term: membrane hyperpolarization
The process in which membrane potential increases with respect to its steady-state potential, usually from negative potential to a more negative potential. For example, during the repolarization phase of an action potential the membrane potential often becomes more negative or hyperpolarized before returning to the steady-state resting potential.
Identifier: GO:0060081
Parent terms: is a regulation of membrane potential
